Gene set: peptide metabolic process (GO:0006518)
Species: Caenorhabditis elegans
Database: WormEnrichr library GO Biological Process AutoRIF
Set type: genes linked to the term through PubMed papers that mention both

Genes (63):
aak-2, age-1, akt-1, arf-6, ced-1, ced-10, ced-2, ced-5, clk-1, cpl-1, daf-14, daf-15, daf-16, daf-2, daf-28, daf-3, daf-5, daf-7, daf-8, dat-1, ddo-3, dlk-1, dop-1, eat-2, egl-3,
flcn-1, flp-21, flr-4, glo-3, him-8, ins-1, ins-17, ins-18, ins-4, ins-6, ins-7, ist-1, lrk-1, mec-4, mig-2, mig-5, nab-1, nhr-1, nhr-8, nlp-3, nlp-8, prkl-1, rab-35, rab-5, rac-2,
rho-1, rict-1, rme-4, skn-1, ssu-1, syd-1, tbc-10, trx-3, trx-4, trxr-1, txl-1, unc-13, vang-1
